PI3K/AKT/mTOR - VitD3 Signalling
Homo sapiens, miEAA, miRPathDB WikiPathways mature

microRNAs (30):
hsa-let-7c-5p hsa-miR-125a-5p hsa-miR-125b-5p hsa-miR-135a-5p hsa-miR-135b-5p hsa-miR-184 hsa-miR-196b-5p hsa-miR-19a-3p hsa-miR-203a-3p hsa-miR-22-3p hsa-miR-224-5p hsa-miR-23a-3p hsa-miR-27a-3p hsa-miR-34a-3p hsa-miR-34a-5p hsa-miR-34c-5p hsa-miR-365a-3p hsa-miR-378a-3p hsa-miR-422a hsa-miR-425-5p hsa-miR-449a hsa-miR-451a hsa-miR-4689 hsa-miR-4761-5p hsa-miR-490-5p
hsa-miR-494-3p hsa-miR-496 hsa-miR-548au-3p hsa-miR-654-3p hsa-miR-744-5p
